hernia of the abdominal wall
Homo sapiens, Harmonizome dataset HPO Gene-Disease Associations

The presence of a hernia in the abdominal wall. (Human Phenotype Ontology, HP_0004299)

Link: http://compbio.charite.de/hpoweb/showterm?id=HP:0004299
Set type: phenotype
Association: gene-phenotype associations by mapping disease genes to disease phenotypes
Measurement: association by data aggregation

Genes (254):
SNRPN, MEGF8, PDE6D, FREM1, TCTN3, GPHN, SULF1, COL5A2, B3GAT3, ATRX, CDKN1C, UBE3A, SATB2, SH3PXD2B, NLRP3, FBLN5, MAPK1, IYD, LBR, FANCD2, DSE, CRBN, GPC6, ELN, GRIP1,
POU1F1, LFNG, CHL1, HIRA, GNPTAB, LHX4, OCA2, DLL3, MESP2, INPP5E, CRKL, EZH2, FANCA, FANCI, TP63, IGF2, LRP2, GLRB, AMH, IDUA, GPC4, SLC26A2, SRCAP, ASXL1, AMER1,
BHLHA9, ZBTB24, LHX3, PROP1, MBTPS2, COL11A1, OCRL, PALB2, SLCO5A1, TBL2, HDAC8, FANCL, KCNQ1OT1, B3GLCT, MED12, PLOD1, LTBP4, EHMT1, ARVCF, SEMA3E, ELOVL4, TG, MKS1, COL5A1, AR,
MEIS2, FANCF, GP1BB, DMPK, DYNC2H1, DUOXA2, MPST, FGFR2, SMAD3, TMEM67, ABCC9, ERCC4, TBX1, RIN2, RAB40AL, PLOD2, AMHR2, TGFB2, TPO, ATP10A, CTNND2, BRIP1, AP1S2, FLNB, BCR,
ABCD4, KIF7, CCBE1, NOTCH2, ARX, PORCN, SMAD4, GPC3, AGPAT2, SLC6A5, FANCB, BDNF, GLI3, DYNC2I2, FTO, CHST14, SLX4, FANCE, FREM2, TRHR, TBX3, NOTCH1, MASP1, EFNB1, GALNS,
FGFR1, CHUK, RPS6KA3, BSCL2, TTC7A, COMT, GUSB, MYH3, CCDC22, CUL4B, UBA1, SHANK3, CPLANE1, LIMK1, BRCA2, DACT1, GNE, IRX5, FLNA, CYFIP1, GATA6, HSPG2, COL2A1, FRAS1, CNTN4,
CBS, IDS, GTF2IRD1, TMCO1, TNXB, COL1A2, TGFBR2, AGA, MECP2, SETBP1, HESX1, COL1A1, YWHAE, DYNC2I1, UFD1, P3H1, PAX8, SEMA5A, GLRA1, ANTXR1, ROR2, CHRNG, FGD1, CHD7, WASHC5,
PYCR1, NFIX, NSDHL, BMPER, PIEZO2, GTF2I, PTDSS1, GJA1, SLC5A5, FKBP14, TSHB, HES7, STRA6, EOGT, OFD1, H19, IKBKG, HOXD13, ADAMTS2, THRA, DNMT3B, THRB, WDR35, SALL1, CD96,
TSHR, TMEM70, DIS3L2, CLIP2, FBN1, GLB1, GNPTG, PAFAH1B1, MAN2B1, HYLS1, RAB23, PIK3R1, EFEMP2, PTCH1, SERPINH1, FANCM, RAD51C, NAA10, COL11A2, WNT5A, ATP6V0A2, DUOX2, FANCG, DNMT3A, BAZ1B,
ZEB1, NSD1, TMEM216, PAX6, WDR19, ACTG2, ATP7A, NEU1, SKI, ALDH18A1, TRIP11, RPGRIP1L, ARSB, COL3A1, INSR, BMP1, CC2D2A, KCNJ8, HDAC4, RFC2, HIC1, FGFR3, CLDN19, FANCC, PRDM5,
SLC2A10, WT1, IFT80, NIPBL
